Set: Positive Regulation of Intracellular Steroid Hormone Receptor Signaling Pathway (GO:0033145)
Species: Homo sapiens
Database: Enrichr library GO Biological Process 2026
Set type: genes annotated to a Gene Ontology biological process
Resource: http://www.geneontology.org/

Genes (11):
- SRARP (steroid receptor associated and regulated protein)
- HDAC1 (histone deacetylase 1)
- PAGR1 (PAXIP1 associated glutamate rich protein 1)
- TAF1 (TATA-box binding protein associated factor 1)
- KMT2D (lysine methyltransferase 2D)
- HDAC2 (histone deacetylase 2)
- WBP2 (WW domain binding protein 2)
- FOXA1 (forkhead box A1)
- PAK1 (p21 (RAC1) activated kinase 1)
- LMO3 (LIM domain only 3)
- HDAC6 (histone deacetylase 6)
